Organism: Homo sapiens
Source: miEAA, GO Annotations indirect mature

microRNAs (93):
hsa-miR-106a-5p hsa-miR-106b-5p hsa-miR-1227-3p hsa-miR-1231 hsa-miR-1252-5p hsa-miR-128-3p hsa-miR-1321 hsa-miR-149-3p hsa-miR-155-5p hsa-miR-16-5p hsa-miR-17-5p hsa-miR-196a-5p hsa-miR-20a-5p hsa-miR-20b-5p hsa-miR-216a-3p hsa-miR-26b-5p hsa-miR-302a-3p hsa-miR-302b-3p hsa-miR-302c-3p hsa-miR-302d-3p hsa-miR-302e hsa-miR-3064-3p hsa-miR-30a-5p hsa-miR-3136-3p hsa-miR-3176
hsa-miR-3190-3p hsa-miR-3190-5p hsa-miR-3611 hsa-miR-3665 hsa-miR-3681-3p hsa-miR-372-3p hsa-miR-373-3p hsa-miR-3922-3p hsa-miR-4252 hsa-miR-4271 hsa-miR-4294 hsa-miR-4433a-3p hsa-miR-4433b-3p hsa-miR-4438 hsa-miR-4510 hsa-miR-4646-5p hsa-miR-4698 hsa-miR-4707-5p hsa-miR-4725-3p hsa-miR-4728-5p hsa-miR-4731-5p hsa-miR-4739 hsa-miR-4756-5p hsa-miR-4768-3p hsa-miR-4768-5p
hsa-miR-512-3p hsa-miR-519d-3p hsa-miR-520a-3p hsa-miR-520b-3p hsa-miR-520c-3p hsa-miR-520d-3p hsa-miR-520e-3p hsa-miR-520g-3p hsa-miR-520h hsa-miR-526b-3p hsa-miR-5582-3p hsa-miR-5587-3p hsa-miR-578 hsa-miR-583 hsa-miR-6077 hsa-miR-6127 hsa-miR-6129 hsa-miR-6130 hsa-miR-6133 hsa-miR-6504-3p hsa-miR-654-3p hsa-miR-657 hsa-miR-675-3p hsa-miR-6763-3p hsa-miR-6780b-5p
hsa-miR-6783-5p hsa-miR-6785-5p hsa-miR-6807-5p hsa-miR-6809-3p hsa-miR-6818-5p hsa-miR-6833-3p hsa-miR-6873-5p hsa-miR-6883-5p hsa-miR-7-5p hsa-miR-7151-3p hsa-miR-7155-3p hsa-miR-760 hsa-miR-7702 hsa-miR-8063 hsa-miR-889-3p hsa-miR-92a-3p hsa-miR-93-5p hsa-miR-944

microRNA set: Lsm1-7-Pat1 complex (GO:1990726)
